Organism: Arabidopsis thaliana
Source: Plant Cistrome DAP-seq (O'Malley et al. 2016) (part 1 of 2)
Assay: DAP-seq on PCR-amplified, unmethylated leaf genomic DNA
Peaks: 20802
Target rule: peak summit from 1,000 bp upstream to 200 bp downstream of the gene start

Genes with a peak near their start (5292):
2-Cys Prx B, 3xHMG-box1, 5PTASE13, A/N-InvB, A/N-InvD, AACT1, AAK6, AAO3, AAP2, AAP6, AAP8, AAPT1, AAS, AAT, ABCA1, ABCA2, ABCA3, ABCA9, ABCB21, ABCB3, ABCD1, ABCF2, ABCF5, ABCG11, ABCG18,
ABCG37, ABCG39, ABCG4, ABCG5, ABCG7, ABCI1, ABCI12, ABCI14, ABCI16, ABCI21, ABCI8, ABF3, ABR1, ACA4, ACA7, ACA9, ACHT1, ACL, ACLA-1, ACR10, ACR7, ACR8, ACS, ACX4, ADF11,
ADF2, ADF4, ADK1, ADNT1, ADR1-L3, ADS1, ADS4, AFB3, AFB4, AFO, AFP1, AG, AGAL1, AGC1.5, AGD6, AGD9, AGF2, AGL21, AGL24, AGL34, AGL39, AGL42, AGL44, AGL66, AGL75,
AGL79, AGL8, AGL83, AGL86, AGL87, AGO1, AGO3, AGO7, AGP13, AGP41, AGP6, AGT2, AGT3, AHL22, AHP4, AIB, AIG2L, AIRP1, AIRP2, AK-HSDH II, AK-LYS1, AKINBETA1, ALB1, ALD1, ALDH2B7,
ALF4, ALKBH2, ALL1, ALMT1, ALMT12, ALMT6, ALMT9, ALPHA DOX2, AMY1, ANAC026, ANNAT3, AOP3, AOS, AOX1A, AP1, APC6, APE2, APG1, APG12B, APG8A, APK2A, APK2B, APL3, APP1, APRL5,
APRL7, APT5, APTX, AQI, AR192, AR401, ARA12, ARABIDILLO-2, ARAD1, ARD4, ARF10, ARF14, ARF3, ARF6, ARF8, ARFA1E, ARI9, ARP4A, ARP6, ARP7, ARPC3, ARPC4, ARR15, ARR3, ARR4,
ARR9, ArRABA1h, AS2, ASA2, ASG4, ASL1, ASL5, ASML2, ASN1, ASP2, ASP4, ASPG1, AST91, ASY2, AT-HSFB2B, At17.1, AT1G01150, AT1G01250, AT1G01300, AT1G01305, AT1G01400, AT1G01450, AT1G01471, AT1G01500, AT1G01630,
AT1G01800, AT1G01830, AT1G01840, AT1G01910, AT1G01920, AT1G01990, AT1G02020, AT1G02030, AT1G02040, AT1G02060, AT1G02110, AT1G02180, AT1G02190, AT1G02260, AT1G02270, AT1G02305, AT1G02320, AT1G02370, AT1G02760, AT1G02813, AT1G03010, AT1G03020, AT1G03022, AT1G03103, AT1G03106,
AT1G03250, AT1G03320, AT1G03440, AT1G03495, AT1G03502, AT1G03506, AT1G03510, AT1G03743, AT1G03746, AT1G03830, AT1G03910, AT1G03982, AT1G03990, AT1G04210, AT1G04230, AT1G04425, AT1G04490, AT1G04500, AT1G04501, AT1G04680, AT1G04720, AT1G04778, AT1G04780, AT1G04790, AT1G04910,
AT1G05280, AT1G05410, AT1G05430, AT1G05440, AT1G05510, AT1G05577, AT1G05650, AT1G05660, AT1G05675, AT1G05740, AT1G05780, AT1G05790, AT1G05805, AT1G06030, AT1G06120, AT1G06135, AT1G06260, AT1G06270, AT1G06340, AT1G06580, AT1G06630, AT1G06645, AT1G06650, AT1G07030, AT1G07070,
AT1G07100, AT1G07400, AT1G07440, AT1G07480, AT1G07520, AT1G07680, AT1G07700, AT1G07728, AT1G07870, AT1G07990, AT1G08210, AT1G08315, AT1G08410, AT1G08440, AT1G08580, AT1G08760, AT1G08890, AT1G08900, AT1G09010, AT1G09026, AT1G09150, AT1G09160, AT1G09170, AT1G09245, AT1G09280,
AT1G09330, AT1G09460, AT1G09510, AT1G09550, AT1G09575, AT1G09590, AT1G09645, AT1G09650, AT1G09995, AT1G10000, AT1G10020, AT1G10140, AT1G10310, AT1G10610, AT1G10682, AT1G10980, AT1G11040, AT1G11050, AT1G11112, AT1G11125, AT1G11220, AT1G11280, AT1G11300, AT1G11360, AT1G11370,
AT1G11440, AT1G11620, AT1G11670, AT1G11710, AT1G11730, AT1G11780, AT1G11850, AT1G11920, AT1G11930, AT1G11940, AT1G11950, AT1G11990, AT1G12000, AT1G12120, AT1G12130, AT1G12211, AT1G12510, AT1G12570, AT1G12660, AT1G12800, AT1G12805, AT1G12830, AT1G12938, AT1G13200, AT1G13380,
AT1G13500, AT1G13630, AT1G13635, AT1G13640, AT1G13760, AT1G13810, AT1G13880, AT1G14040, AT1G14120, AT1G14160, AT1G14200, AT1G14205, AT1G14250, AT1G14260, AT1G14330, AT1G14680, AT1G14820, AT1G14890, AT1G14930, AT1G14950, AT1G15002, AT1G15010, AT1G15015, AT1G15060, AT1G15200,
AT1G15230, AT1G15240, AT1G15270, AT1G15280, AT1G15370, AT1G15405, AT1G15415, AT1G15450, AT1G15470, AT1G15680, AT1G15770, AT1G15800, AT1G15810, AT1G15900, AT1G15970, AT1G16022, AT1G16025, AT1G16040, AT1G16260, AT1G16270, AT1G16320, AT1G16350, AT1G16360, AT1G16430, AT1G16500,
AT1G16510, AT1G16560, AT1G16790, AT1G16905, AT1G17150, AT1G17200, AT1G17350, AT1G17410, AT1G17500, AT1G17570, AT1G17600, AT1G17640, AT1G17744, AT1G17790, AT1G18265, AT1G18430, AT1G18485, AT1G18550, AT1G18560, AT1G18680, AT1G18740, AT1G18850, AT1G18990, AT1G19000, AT1G19010,
AT1G19040, AT1G19115, AT1G19210, AT1G19240, AT1G19310, AT1G19373, AT1G19376, AT1G19380, AT1G19397, AT1G19600, AT1G19680, AT1G19690, AT1G19880, AT1G19900, AT1G20040, AT1G20070, AT1G20310, AT1G20320, AT1G20480, AT1G20520, AT1G20690, AT1G20735, AT1G20750, AT1G20760, AT1G20795,
AT1G20875, AT1G20950, AT1G21340, AT1G21420, AT1G21475, AT1G21530, AT1G21540, AT1G21550, AT1G21560, AT1G21695, AT1G21780, AT1G21866, AT1G22040, AT1G22060, AT1G22100, AT1G22160, AT1G22170, AT1G22660, AT1G22800, AT1G22890, AT1G22900, AT1G22910, AT1G22980, AT1G23000, AT1G23050,
AT1G23140, AT1G23149, AT1G23150, AT1G23205, AT1G23220, AT1G23240, AT1G23300, AT1G23340, AT1G23440, AT1G23460, AT1G23500, AT1G23510, AT1G23570, AT1G23580, AT1G23660, AT1G23670, AT1G23700, AT1G23940, AT1G23960, AT1G24090, AT1G24130, AT1G24265, AT1G24350, AT1G24530, AT1G24620,
AT1G26090, AT1G26160, AT1G26180, AT1G26200, AT1G26208, AT1G26240, AT1G26320, AT1G26370, AT1G26380, AT1G26470, AT1G26680, AT1G26720, AT1G26916, AT1G26930, AT1G27060, AT1G27090, AT1G27120, AT1G27280, AT1G27350, AT1G27385, AT1G27435, AT1G27470, AT1G27550, AT1G27670, AT1G27750,
AT1G27752, AT1G27870, AT1G28007, AT1G28020, AT1G28030, AT1G28100, AT1G28260, AT1G28305, AT1G28375, AT1G28530, AT1G28540, AT1G28570, AT1G28600, AT1G28630, AT1G28640, AT1G28650, AT1G28710, AT1G28740, AT1G28750, AT1G28820, AT1G28830, AT1G28850, AT1G28860, AT1G29000, AT1G29025,
AT1G29090, AT1G29110, AT1G29140, AT1G29240, AT1G29250, AT1G29450, AT1G29620, AT1G29700, AT1G29720, AT1G29740, AT1G29770, AT1G29810, AT1G30016, AT1G30020, AT1G30050, AT1G30290, AT1G30320, AT1G30475, AT1G30550, AT1G30730, AT1G30740, AT1G30845, AT1G30925, AT1G31080, AT1G31270,
AT1G31310, AT1G31335, AT1G31370, AT1G31490, AT1G31790, AT1G31875, AT1G31935, AT1G31950, AT1G32010, AT1G32290, AT1G32337, AT1G32670, AT1G32760, AT1G32810, AT1G32880, AT1G32910, AT1G33050, AT1G33055, AT1G33070, AT1G33080, AT1G33100, AT1G33170, AT1G33250, AT1G33270, AT1G33470,
AT1G33480, AT1G33490, AT1G33600, AT1G33612, AT1G33790, AT1G33820, AT1G33840, AT1G33860, AT1G33925, AT1G33930, AT1G33970, AT1G34160, AT1G34270, AT1G34280, AT1G34640, AT1G34770, AT1G35375, AT1G35400, AT1G35430, AT1G35550, AT1G35617, AT1G35780, AT1G36060, AT1G36622, AT1G36940,
AT1G37007, AT1G37010, AT1G37113, AT1G38950, AT1G42980, AT1G43010, AT1G43260, AT1G43630, AT1G44030, AT1G44085, AT1G44120, AT1G44608, AT1G44970, AT1G44990, AT1G45110, AT1G45230, AT1G45234, AT1G45248, AT1G45332, AT1G45403, AT1G45545, AT1G46336, AT1G46840, AT1G47271, AT1G47370,
AT1G47400, AT1G47410, AT1G47480, AT1G47495, AT1G47497, AT1G47530, AT1G47940, AT1G47970, AT1G47980, AT1G48010, AT1G48070, AT1G48080, AT1G48170, AT1G48180, AT1G48315, AT1G48325, AT1G48660, AT1G48670, AT1G48690, AT1G48698, AT1G48700, AT1G48745, AT1G48960, AT1G49015, AT1G49140,
AT1G49150, AT1G49170, AT1G49220, AT1G49230, AT1G49245, AT1G49280, AT1G49290, AT1G49490, AT1G49520, AT1G49560, AT1G49580, AT1G49610, AT1G49990, AT1G50020, AT1G50050, AT1G50070, AT1G50110, AT1G50160, AT1G50440, AT1G50510, AT1G50530, AT1G50650, AT1G50680, AT1G50690, AT1G50732,
AT1G50880, AT1G50950, AT1G50980, AT1G51000, AT1G51030, AT1G51090, AT1G51250, AT1G51270, AT1G51290, AT1G51380, AT1G51405, AT1G51410, AT1G51430, AT1G51670, AT1G51745, AT1G51790, AT1G51810, AT1G51860, AT1G51970, AT1G52060, AT1G52100, AT1G52120, AT1G52140, AT1G52220, AT1G52343,
AT1G52347, AT1G52350, AT1G52380, AT1G52530, AT1G52560, AT1G52565, AT1G52600, AT1G52630, AT1G52700, AT1G52750, AT1G52810, AT1G52825, AT1G52855, AT1G52930, AT1G53040, AT1G53100, AT1G53110, AT1G53163, AT1G53220, AT1G53250, AT1G53325, AT1G53330, AT1G53410, AT1G53440, AT1G53635,
AT1G53640, AT1G53710, AT1G53760, AT1G53815, AT1G53860, AT1G54020, AT1G54095, AT1G54220, AT1G54230, AT1G54280, AT1G54355, AT1G54540, AT1G54575, AT1G54610, AT1G54650, AT1G54730, AT1G54950, AT1G55045, AT1G55070, AT1G55210, AT1G55220, AT1G55230, AT1G55340, AT1G55546, AT1G55630,
AT1G55790, AT1G55830, AT1G55915, AT1G55950, AT1G56020, AT1G56040, AT1G56045, AT1G56050, AT1G56080, AT1G56150, AT1G56242, AT1G56320, AT1G56345, AT1G56350, AT1G56385, AT1G56415, AT1G56500, AT1G56553, AT1G56630, AT1G56730, AT1G57540, AT1G57570, AT1G57650, AT1G57830, AT1G57850,
AT1G58420, AT1G59453, AT1G59675, AT1G59690, AT1G59710, AT1G59910, AT1G59950, AT1G59960, AT1G60010, AT1G60110, AT1G60230, AT1G60240, AT1G60320, AT1G60420, AT1G60505, AT1G60770, AT1G61050, AT1G61060, AT1G61090, AT1G61093, AT1G61280, AT1G61360, AT1G61660, AT1G61750, AT1G61850,
AT1G61900, AT1G62030, AT1G62080, AT1G62190, AT1G62301, AT1G62330, AT1G62490, AT1G62500, AT1G62680, AT1G62780, AT1G62850, AT1G62920, AT1G62950, AT1G62970, AT1G63100, AT1G63130, AT1G63280, AT1G63295, AT1G63410, AT1G63600, AT1G63770, AT1G64065, AT1G64100, AT1G64140, AT1G64142,
AT1G64330, AT1G64380, AT1G64450, AT1G64490, AT1G64500, AT1G64610, AT1G64620, AT1G64628, AT1G64800, AT1G64850, AT1G65220, AT1G65240, AT1G65250, AT1G65295, AT1G65481, AT1G65483, AT1G65560, AT1G65780, AT1G65820, AT1G65985, AT1G66235, AT1G66500, AT1G66820, AT1G66830, AT1G66850,
AT1G67105, AT1G67120, AT1G67148, AT1G67310, AT1G67325, AT1G67330, AT1G67410, AT1G67510, AT1G67540, AT1G67590, AT1G67635, AT1G67650, AT1G67660, AT1G67700, AT1G67820, AT1G67910, AT1G67920, AT1G68030, AT1G68040, AT1G68070, AT1G68080, AT1G68140, AT1G68180, AT1G68185, AT1G68280,
AT1G68390, AT1G68400, AT1G68410, AT1G68420, AT1G68526, AT1G68570, AT1G68650, AT1G68710, AT1G68845, AT1G68905, AT1G69030, AT1G69360, AT1G69460, AT1G69470, AT1G69480, AT1G69550, AT1G69572, AT1G69580, AT1G69610, AT1G69760, AT1G69790, AT1G69990, AT1G70100, AT1G70280, AT1G70380,
AT1G70590, AT1G70620, AT1G70630, AT1G70880, AT1G70970, AT1G70985, AT1G70990, AT1G71015, AT1G71090, AT1G71110, AT1G71200, AT1G71210, AT1G71280, AT1G71290, AT1G71410, AT1G71420, AT1G71490, AT1G71520, AT1G71530, AT1G71810, AT1G71865, AT1G71940, AT1G71970, AT1G72110, AT1G72120,
AT1G72410, AT1G72490, AT1G72780, AT1G72790, AT1G73040, AT1G73350, AT1G73380, AT1G73440, AT1G73650, AT1G73860, AT1G73890, AT1G73920, AT1G73930, AT1G73950, AT1G73980, AT1G74010, AT1G74070, AT1G74205, AT1G74300, AT1G74330, AT1G74453, AT1G74456, AT1G74770, AT1G74780, AT1G74790,
AT1G74800, AT1G74840, AT1G74990, AT1G75060, AT1G75070, AT1G75150, AT1G75160, AT1G75170, AT1G75295, AT1G75490, AT1G75530, AT1G75550, AT1G75570, AT1G75580, AT1G75640, AT1G75650, AT1G75670, AT1G75730, AT1G75740, AT1G75880, AT1G76010, AT1G76210, AT1G76220, AT1G76360, AT1G76370,
AT1G76480, AT1G76510, AT1G76580, AT1G76590, AT1G76600, AT1G76610, AT1G76670, AT1G76700, AT1G76740, AT1G76770, AT1G76800, AT1G76830, AT1G76840, AT1G76878, AT1G76960, AT1G76980, AT1G77010, AT1G77020, AT1G77040, AT1G77150, AT1G77190, AT1G77260, AT1G77270, AT1G77340, AT1G77350,
AT1G77370, AT1G77540, AT1G77640, AT1G77765, AT1G77800, AT1G77855, AT1G77932, AT1G78020, AT1G78030, AT1G78040, AT1G78172, AT1G78310, AT1G78400, AT1G78460, AT1G78476, AT1G78550, AT1G78730, AT1G78740, AT1G78760, AT1G78865, AT1G78910, AT1G78990, AT1G79010, AT1G79120, AT1G79190,
AT1G79470, AT1G79950, AT1G80120, AT1G80320, AT1G80325, AT1G80400, AT1G80430, AT1G80450, AT1G80500, AT1G80510, AT1G80520, AT1G80610, AT1G80620, AT1G80630, AT1G80640, AT1G80700, AT1G80970, AT1G80990, AT2G01010, AT2G01023, AT2G01220, AT2G01370, AT2G01400, AT2G01410, AT2G01422,
AT2G01440, AT2G01740, AT2G01990, AT2G02148, AT2G02170, AT2G02515, AT2G02550, AT2G02640, AT2G02835, AT2G02840, AT2G02870, AT2G02960, AT2G03000, AT2G03140, AT2G03200, AT2G03260, AT2G03270, AT2G03410, AT2G03660, AT2G03740, AT2G03770, AT2G03821, AT2G03913, AT2G03930, AT2G03931,
AT2G03980, AT2G04063, AT2G04090, AT2G04300, AT2G04305, AT2G04410, AT2G04420, AT2G04740, AT2G04845, AT2G04850, AT2G04852, AT2G04940, AT2G05360, AT2G05500, AT2G05540, AT2G05753, AT2G05765, AT2G05995, AT2G06570, AT2G07000, AT2G07200, AT2G07215, AT2G07280, AT2G07687, AT2G09970,
AT2G09990, AT2G10260, AT2G10965, AT2G11010, AT2G11271, AT2G11620, AT2G11852, AT2G11891, AT2G12290, AT2G12875, AT2G12935, AT2G13273, AT2G13350, AT2G13363, AT2G13623, AT2G13720, AT2G14060, AT2G14110, AT2G14460, AT2G14520, AT2G14690, AT2G14700, AT2G14710, AT2G14870, AT2G14878,
AT2G15000, AT2G15340, AT2G15345, AT2G15555, AT2G15580, AT2G15670, AT2G15770, AT2G15910, AT2G16018, AT2G16050, AT2G16210, AT2G16225, AT2G16270, AT2G16365, AT2G16450, AT2G16490, AT2G16530, AT2G16575, AT2G16580, AT2G16594, AT2G16595, AT2G16630, AT2G16660, AT2G16790, AT2G16800,
AT2G16990, AT2G17080, AT2G17320, AT2G17340, AT2G17442, AT2G17630, AT2G17723, AT2G17760, AT2G17785, AT2G17970, AT2G17972, AT2G18110, AT2G18190, AT2G18360, AT2G18570, AT2G18740, AT2G18780, AT2G18860, AT2G18920, AT2G18930, AT2G18969, AT2G19150, AT2G19210, AT2G19310, AT2G19420,
AT2G19540, AT2G19680, AT2G19850, AT2G19970, AT2G20060, AT2G20080, AT2G20330, AT2G20360, AT2G20390, AT2G20400, AT2G20420, AT2G20480, AT2G20550, AT2G20790, AT2G20920, AT2G20921, AT2G20930, AT2G20940, AT2G20950, AT2G21188, AT2G21190, AT2G21220, AT2G21385, AT2G21720, AT2G21780,
AT2G21810, AT2G21920, AT2G21930, AT2G21990, AT2G22122, AT2G22145, AT2G22241, AT2G22320, AT2G22345, AT2G22590, AT2G22650, AT2G22660, AT2G22941, AT2G23020, AT2G23067, AT2G23300, AT2G23321, AT2G23360, AT2G23780, AT2G23820, AT2G23940, AT2G23945, AT2G24205, AT2G24440, AT2G24510,
AT2G24550, AT2G24600, AT2G24700, AT2G24870, AT2G25130, AT2G25300, AT2G25305, AT2G25312, AT2G25460, AT2G25565, AT2G25730, AT2G25735, AT2G25737, AT2G25740, AT2G25910, AT2G25964, AT2G26100, AT2G26135, AT2G26160, AT2G26200, AT2G26390, AT2G26470, AT2G26511, AT2G26865, AT2G26920,
AT2G26970, AT2G27080, AT2G27160, AT2G27320, AT2G27360, AT2G27460, AT2G27580, AT2G27680, AT2G27950, AT2G27980, AT2G28085, AT2G28090, AT2G28540, AT2G28620, AT2G28660, AT2G28680, AT2G28710, AT2G28755, AT2G29040, AT2G29065, AT2G29260, AT2G29263, AT2G29290, AT2G29310, AT2G29605,
AT2G29620, AT2G29628, AT2G29654, AT2G29780, AT2G29830, AT2G29930, AT2G30050, AT2G30120, AT2G30160, AT2G30230, AT2G30310, AT2G30540, AT2G30630, AT2G30740, AT2G30760, AT2G30780, AT2G30830, AT2G30940, AT2G31010, AT2G31018, AT2G31100, AT2G31140, AT2G31215, AT2G31335, AT2G31345,
AT2G31432, AT2G31810, AT2G31920, AT2G31930, AT2G31990, AT2G32170, AT2G32179, AT2G32220, AT2G32310, AT2G32360, AT2G32470, AT2G32710, AT2G32760, AT2G32850, AT2G32885, AT2G33180, AT2G33190, AT2G33200, AT2G33205, AT2G33280, AT2G33300, AT2G33320, AT2G33350, AT2G33815, AT2G33847,
AT2G33855, AT2G33890, AT2G34010, AT2G34020, AT2G34030, AT2G34050, AT2G34060, AT2G34080, AT2G34150, AT2G34280, AT2G34480, AT2G34585, AT2G34610, AT2G34890, AT2G34990, AT2G35220, AT2G35280, AT2G35450, AT2G35460, AT2G35580, AT2G35585, AT2G35730, AT2G35733, AT2G35738, AT2G35765,
AT2G35830, AT2G35910, AT2G35945, AT2G36130, AT2G36210, AT2G36290, AT2G36295, AT2G36350, AT2G36355, AT2G36440, AT2G36480, AT2G36485, AT2G36520, AT2G36650, AT2G36690, AT2G36940, AT2G37020, AT2G37030, AT2G37035, AT2G37050, AT2G37110, AT2G37150, AT2G37160, AT2G37435, AT2G37500,
AT2G37650, AT2G37700, AT2G37730, AT2G37870, AT2G37890, AT2G37900, AT2G37950, AT2G37980, AT2G38070, AT2G38090, AT2G38150, AT2G38240, AT2G38350, AT2G38390, AT2G38500, AT2G38510, AT2G38570, AT2G38590, AT2G38600, AT2G38646, AT2G38690, AT2G38695, AT2G38820, AT2G38900, AT2G38920,
AT2G38950, AT2G39130, AT2G39240, AT2G39410, AT2G39415, AT2G39420, AT2G39440, AT2G39490, AT2G39500, AT2G39520, AT2G39540, AT2G39860, AT2G39920, AT2G39980, AT2G40081, AT2G40230, AT2G40400, AT2G40440, AT2G41000, AT2G41040, AT2G41231, AT2G41233, AT2G41360, AT2G41390, AT2G41451,
AT2G41473, AT2G41550, AT2G41705, AT2G41710, AT2G41750, AT2G41790, AT2G41810, AT2G41820, AT2G41830, AT2G41870, AT2G42130, AT2G42150, AT2G42180, AT2G42290, AT2G42300, AT2G42320, AT2G42330, AT2G42340, AT2G42350, AT2G42365, AT2G42388, AT2G42560, AT2G42640, AT2G42650, AT2G42750,
AT2G42760, AT2G42860, AT2G42930, AT2G42955, AT2G42990, AT2G43090, AT2G43137, AT2G43138, AT2G43139, AT2G43141, AT2G43180, AT2G43200, AT2G43235, AT2G43300, AT2G43310, AT2G43340, AT2G43370, AT2G43450, AT2G43470, AT2G43500, AT2G43530, AT2G43610, AT2G43745, AT2G43770, AT2G43780,
AT2G43860, AT2G43865, AT2G43870, AT2G43880, AT2G43890, AT2G44255, AT2G44290, AT2G44300, AT2G44304, AT2G44310, AT2G44360, AT2G44370, AT2G44510, AT2G44670, AT2G44798, AT2G44820, AT2G45020, AT2G45060, AT2G45161, AT2G45340, AT2G45406, AT2G45412, AT2G45500, AT2G45600, AT2G45610,
AT2G45670, AT2G45810, AT2G45860, AT2G45870, AT2G45910, AT2G46060, AT2G46100, AT2G46150, AT2G46192, AT2G46230, AT2G46375, AT2G46420, AT2G46455, AT2G46460, AT2G46490, AT2G46493, AT2G46494, AT2G46520, AT2G46780, AT2G46810, AT2G46915, AT2G47120, AT2G47200, AT2G47210, AT2G47250,
AT2G47280, AT2G47360, AT2G47630, AT2G47820, AT2G47830, AT2G47844, AT2G47850, AT2G47890, AT3G01060, AT3G01085, AT3G01202, AT3G01410, AT3G01450, AT3G01472, AT3G01570, AT3G01572, AT3G01580, AT3G01705, AT3G01720, AT3G01730, AT3G01820, AT3G01830, AT3G01940, AT3G01950, AT3G01960,
AT3G02010, AT3G02060, AT3G02065, AT3G02200, AT3G02700, AT3G02740, AT3G02890, AT3G02910, AT3G02930, AT3G03070, AT3G03080, AT3G03230, AT3G03272, AT3G03280, AT3G03290, AT3G03360, AT3G03430, AT3G03440, AT3G03550, AT3G03620, AT3G03670, AT3G03790, AT3G03920, AT3G03960, AT3G04010,
AT3G04020, AT3G04040, AT3G04170, AT3G04470, AT3G04500, AT3G04760, AT3G04854, AT3G04980, AT3G05220, AT3G05250, AT3G05270, AT3G05425, AT3G05460, AT3G05510, AT3G05560, AT3G05685, AT3G05700, AT3G05725, AT3G05835, AT3G06125, AT3G06145, AT3G06220, AT3G06280, AT3G06340, AT3G06410,
AT3G06440, AT3G06520, AT3G06620, AT3G06690, AT3G06710, AT3G06840, AT3G07010, AT3G07080, AT3G07115, AT3G07120, AT3G07200, AT3G07270, AT3G07340, AT3G07350, AT3G07440, AT3G07460, AT3G07530, AT3G07710, AT3G07720, AT3G07760, AT3G07820, AT3G07840, AT3G07950, AT3G08650, AT3G08810,
AT3G08820, AT3G08840, AT3G08960, AT3G09310, AT3G09320, AT3G09340, AT3G09405, AT3G09450, AT3G09505, AT3G09580, AT3G09585, AT3G09870, AT3G09960, AT3G09970, AT3G10015, AT3G10060, AT3G10180, AT3G10190, AT3G10300, AT3G10440, AT3G10460, AT3G10530, AT3G10610, AT3G10630, AT3G10986,
AT3G11000, AT3G11160, AT3G11385, AT3G11415, AT3G11450, AT3G11460, AT3G11470, AT3G11510, AT3G11640, AT3G11740, AT3G11770, AT3G11830, AT3G11860, AT3G12020, AT3G12410, AT3G12420, AT3G12440, AT3G12470, AT3G12545, AT3G12590, AT3G12830, AT3G12835, AT3G12840, AT3G12860, AT3G12940,
AT3G12950, AT3G12965, AT3G13000, AT3G13210, AT3G13223, AT3G13224, AT3G13227, AT3G13310, AT3G13335, AT3G13340, AT3G13432, AT3G13433, AT3G13590, AT3G13594, AT3G13662, AT3G13770, AT3G13840, AT3G13930, AT3G13990, AT3G14040, AT3G14075, AT3G14260, AT3G14280, AT3G14340, AT3G14380,
AT3G14395, AT3G14840, AT3G14860, AT3G14870, AT3G14960, AT3G15040, AT3G15055, AT3G15160, AT3G15180, AT3G15251, AT3G15357, AT3G15518, AT3G15548, AT3G15604, AT3G15610, AT3G15710, AT3G15860, AT3G15870, AT3G15890, AT3G15960, AT3G15970, AT3G16070, AT3G16560, AT3G16590, AT3G16670,
AT3G16740, AT3G16970, AT3G17140, AT3G17150, AT3G17152, AT3G17190, AT3G17225, AT3G17261, AT3G17520, AT3G17530, AT3G17720, AT3G17770, AT3G17780, AT3G17890, AT3G17998, AT3G18020, AT3G18180, AT3G18190, AT3G18230, AT3G18310, AT3G18360, AT3G18362, AT3G18460, AT3G18500, AT3G18510,
AT3G18530, AT3G18580, AT3G18640, AT3G18800, AT3G18930, AT3G18950, AT3G19002, AT3G19030, AT3G19085, AT3G19274, AT3G19540, AT3G19550, AT3G19560, AT3G19680, AT3G19895, AT3G19940, AT3G20010, AT3G20150, AT3G20180, AT3G20220, AT3G20300, AT3G20340, AT3G20360, AT3G20362, AT3G20365,
AT3G20460, AT3G20555, AT3G20557, AT3G20610, AT3G20730, AT3G20978, AT3G20980, AT3G21380, AT3G21390, AT3G21400, AT3G21460, AT3G21470, AT3G21590, AT3G21600, AT3G21610, AT3G21650, AT3G21670, AT3G21680, AT3G21940, AT3G22050, AT3G22053, AT3G22070, AT3G22072, AT3G22100, AT3G22150,
AT3G22160, AT3G22235, AT3G22250, AT3G22436, AT3G22440, AT3G22510, AT3G22520, AT3G22550, AT3G22560, AT3G22580, AT3G22750, AT3G22968, AT3G22970, AT3G23330, AT3G23350, AT3G23460, AT3G23620, AT3G23633, AT3G23850, AT3G23900, AT3G24030, AT3G24040, AT3G24060, AT3G24180, AT3G24190,
AT3G24210, AT3G24506, AT3G24508, AT3G24513, AT3G24516, AT3G24517, AT3G24610, AT3G24690, AT3G24700, AT3G24860, AT3G25011, AT3G25013, AT3G25060, AT3G25120, AT3G25130, AT3G25210, AT3G25233, AT3G25240, AT3G25290, AT3G25660, AT3G25680, AT3G25727, AT3G25870, AT3G26010, AT3G26040,
AT3G26070, AT3G26235, AT3G26480, AT3G26610, AT3G26630, AT3G26747, AT3G26760, AT3G26990, AT3G27025, AT3G27050, AT3G27270, AT3G27331, AT3G27415, AT3G27600, AT3G27610, AT3G27680, AT3G27770, AT3G27880, AT3G27900, AT3G28170, AT3G28200, AT3G28223, AT3G28230, AT3G28500, AT3G28530,
AT3G28550, AT3G28570, AT3G28620, AT3G28640, AT3G28700, AT3G28710, AT3G28715, AT3G28770, AT3G28830, AT3G29034, AT3G29036, AT3G29050, AT3G29270, AT3G29560, AT3G29635, AT3G29760, AT3G29800, AT3G30820, AT3G31350, AT3G32050, AT3G32052, AT3G32904, AT3G42560, AT3G42570, AT3G42725,
AT3G42786, AT3G42830, AT3G43402, AT3G43623, AT3G43750, AT3G43829, AT3G43870, AT3G43910, AT3G43970, AT3G44080, AT3G44170, AT3G44190, AT3G44330, AT3G44380, AT3G44428, AT3G44430, AT3G44510, AT3G44570, AT3G44610, AT3G44630, AT3G44704, AT3G44783, AT3G44784, AT3G44785, AT3G44790,
AT3G44840, AT3G44940, AT3G45110, AT3G45260, AT3G45330, AT3G45390, AT3G45443, AT3G45460, AT3G45490, AT3G45540, AT3G45577, AT3G45580, AT3G45620, AT3G45630, AT3G45673, AT3G45680, AT3G45690, AT3G45750, AT3G45910, AT3G45920, AT3G46070, AT3G46270, AT3G46300, AT3G46310, AT3G46340,
AT3G46540, AT3G46585, AT3G46630, AT3G46730, AT3G46920, AT3G46930, AT3G47010, AT3G47020, AT3G47180, AT3G47341, AT3G47380, AT3G47400, AT3G47630, AT3G47680, AT3G47830, AT3G47850, AT3G47965, AT3G47980, AT3G48080, AT3G48131, AT3G48180, AT3G48298, AT3G48400, AT3G48460, AT3G48510,
AT3G48515, AT3G48630, AT3G48790, AT3G48860, AT3G48980, AT3G49040, AT3G49080, AT3G49190, AT3G49210, AT3G49310, AT3G49400, AT3G49410, AT3G49460, AT3G49480, AT3G49550, AT3G49601, AT3G49630, AT3G49770, AT3G49950, AT3G50010, AT3G50030, AT3G50160, AT3G50230, AT3G50280, AT3G50320,
AT3G50390, AT3G50430, AT3G50540, AT3G50650, AT3G50651, AT3G50690, AT3G50710, AT3G50730, AT3G50790, AT3G50800, AT3G50835, AT3G50880, AT3G50895, AT3G51057, AT3G51130, AT3G51150, AT3G51360, AT3G51390, AT3G51400, AT3G51410, AT3G51440, AT3G51750, AT3G51980, AT3G51990, AT3G52040,
AT3G52170, AT3G52345, AT3G52350, AT3G52440, AT3G52550, AT3G52610, AT3G52740, AT3G52860, AT3G53010, AT3G53140, AT3G53250, AT3G53310, AT3G53470, AT3G53810, AT3G53820, AT3G53850, AT3G53950, AT3G53990, AT3G54060, AT3G54070, AT3G54085, AT3G54290, AT3G54310, AT3G54470, AT3G54500,
AT3G54510, AT3G54680, AT3G54790, AT3G54800, AT3G54802, AT3G54925, AT3G55550, AT3G55570, AT3G55665, AT3G55700, AT3G55735, AT3G55760, AT3G56020, AT3G56210, AT3G56220, AT3G56320, AT3G56330, AT3G56340, AT3G56408, AT3G56610, AT3G56870, AT3G56880, AT3G57310, AT3G57340, AT3G57420,
AT3G57460, AT3G57540, AT3G57570, AT3G57620, AT3G57700, AT3G57750, AT3G57770, AT3G57780, AT3G57800, AT3G57810, AT3G57830, AT3G57850, AT3G57970, AT3G57980, AT3G58130, AT3G58165, AT3G58220, AT3G58230, AT3G58320, AT3G58410, AT3G58440, AT3G58450, AT3G58540, AT3G58590, AT3G58630,
AT3G58670, AT3G58690, AT3G58770, AT3G58800, AT3G58877, AT3G58880, AT3G58890, AT3G58910, AT3G59020, AT3G59210, AT3G59240, AT3G59250, AT3G59260, AT3G59290, AT3G59330, AT3G59340, AT3G59350, AT3G59415, AT3G59460, AT3G59570, AT3G59580, AT3G59630, AT3G59660, AT3G59670, AT3G59740,
AT3G59780, AT3G59845, AT3G59850, AT3G59890, AT3G60110, AT3G60238, AT3G60318, AT3G60320, AT3G60420, AT3G60470, AT3G60590, AT3G60760, AT3G60850, AT3G60961, AT3G61010, AT3G61111, AT3G61160, AT3G61270, AT3G61410, AT3G61545, AT3G61571, AT3G61610, AT3G61670, AT3G61678, AT3G61700,
AT3G61962, AT3G62260, AT3G62270, AT3G62280, AT3G62285, AT3G62510, AT3G62735, AT3G62810, AT3G62820, AT3G62840, AT3G62860, AT3G62890, AT3G62900, AT3G62930, AT3G62940, AT3G63210, AT3G63220, AT3G63230, AT3G63290, AT3G63380, AT3G63460, AT4G00030, AT4G00070, AT4G00124, AT4G00160,
AT4G00238, AT4G00270, AT4G00520, AT4G00560, AT4G00580, AT4G00590, AT4G00872, AT4G00905, AT4G00960, AT4G01030, AT4G01040, AT4G01090, AT4G01280, AT4G01310, AT4G01335, AT4G01380, AT4G01390, AT4G01400, AT4G01410, AT4G01700, AT4G01703, AT4G01865, AT4G01870, AT4G01897, AT4G01930,
AT4G01990, AT4G02190, AT4G02325, AT4G02340, AT4G02360, AT4G02405, AT4G02420, AT4G02480, AT4G02610, AT4G02740, AT4G02820, AT4G02850, AT4G02940, AT4G03030, AT4G03230, AT4G03250, AT4G03380, AT4G03405, AT4G03410, AT4G03420, AT4G03490, AT4G03728, AT4G03740, AT4G04190, AT4G04630,
AT4G04690, AT4G04775, AT4G04957, AT4G04960, AT4G05095, AT4G05150, AT4G05350, AT4G05360, AT4G05630, AT4G05632, AT4G06479, AT4G06534, AT4G06639, AT4G06676, AT4G07666, AT4G08035, AT4G08270, AT4G08540, AT4G08580, AT4G08630, AT4G08640, AT4G09130, AT4G09160, AT4G09430, AT4G09432,
AT4G09440, AT4G09587, AT4G09760, AT4G09880, AT4G10000, AT4G10130, AT4G10140, AT4G10260, AT4G10290, AT4G10300, AT4G10360, AT4G10370, AT4G10490, AT4G10500, AT4G10650, AT4G10750, AT4G10820, AT4G10890, AT4G10910, AT4G10930, AT4G10940, AT4G11213, AT4G11216, AT4G11310, AT4G11355,
AT4G11405, AT4G11450, AT4G11745, AT4G11750, AT4G11870, AT4G11876, AT4G12280, AT4G12290, AT4G12370, AT4G12545, AT4G12690, AT4G12710, AT4G12810, AT4G12830, AT4G12950, AT4G12990, AT4G13110, AT4G13540, AT4G13720, AT4G13730, AT4G13840, AT4G14200, AT4G14225, AT4G14230, AT4G14240,
AT4G14250, AT4G14251, AT4G14260, AT4G14270, AT4G14380, AT4G14420, AT4G14520, AT4G14730, AT4G14805, AT4G14819, AT4G14820, AT4G14900, AT4G15061, AT4G15070, AT4G15075, AT4G15160, AT4G15270, AT4G15430, AT4G15470, AT4G15660, AT4G15670, AT4G15680, AT4G15700, AT4G15740, AT4G15940

Regulon: SPL9 binding targets
Family: SBP
Product: squamosa promoter binding protein-like 9
GEO sample: GSM1925638
